Gene set: Phosphatidylcholine Measurement
Species: Homo sapiens
Database: Harmonizome dataset DisGeNET Gene-Phenotype Associations
Link: https://www.disgenet.org/browser/0/1/0/C0523829
Set type: phenotype
Association: gene-phenotype associations curated from genetic association studies
Measurement: genetic association by data aggregation from genome-wide association and other genetic association studies

Genes (8):
SYT7, BLK, FADS1, FADS2, FADS3, TMEM258, RBFOX3, COL5A1
